Organism: Caenorhabditis elegans
Source: WormCat

Genes (2):
gpc-1, gpc-2

Category: Signaling: heteromeric G protein: G gamma subunit
